Gene set: Intellectual disability-autism-speech apraxia-craniofacial dysmorphism syndrome ORPHA:529965
Species: Homo sapiens
Database: Enrichr library Orphanet Augmented 2021
Set type: genes associated with a disease
Resource: http://www.orphadata.org/

Genes (101):
- ZFX (zinc finger protein X-linked)
- MGA (MAX dimerization protein MGA)
- BRWD3 (bromodomain and WD repeat domain containing 3)
- WRN (WRN RecQ like helicase)
- MIS18BP1 (MIS18 binding protein 1)
- DCP2 (decapping mRNA 2)
- RAPGEF6 (Rap guanine nucleotide exchange factor 6)
- MRE11 (MRE11 double strand break repair nuclease)
- AHCTF1 (AT-hook containing transcription factor 1)
- EBLN2 (endogenous Bornavirus like nucleoprotein 2)
- N4BP2 (NEDD4 binding protein 2)
- RASA2 (RAS p21 protein activator 2)
- BRCA2 (BRCA2 DNA repair associated)
- BOD1L1 (biorientation of chromosomes in cell division 1 like 1)
- ZNF107 (zinc finger protein 107)
- ERCC6L2 (ERCC excision repair 6 like 2)
- DIS3 (DIS3 exosome endoribonuclease and 3'-5' exoribonuclease)
- CCNT1 (cyclin T1)
- ATM (ATM serine/threonine kinase)
- FAM76B (family with sequence similarity 76 member B)
- PHIP (PHIP subunit of CUL4-Ring ligase complex)
- CENPC (centromere protein C)
- PRPF40A (pre-mRNA processing factor 40A)
- SF3B1 (splicing factor 3b subunit 1)
- HELZ (helicase with zinc finger)
- U2SURP (U2 snRNP associated SURP domain containing)
- TOPORS (TOP1 binding arginine/serine rich protein, E3 ubiquitin ligase)
- CNTRL (centriolin)
- PRP4K (pre-mRNA processing factor kinase PRP4K)
- BDP1 (BDP1 general transcription factor IIIB subunit)
- ARID2 (AT-rich interaction domain 2)
- SETD2 (SET domain containing 2, histone lysine methyltransferase)
- RSRC2 (arginine and serine rich coiled-coil 2)
- TPR (translocated promoter region, nuclear basket protein)
- SMG1P1 (SMG1 pseudogene 1)
- SP3 (Sp3 transcription factor)
- NAA16 (N-alpha-acetyltransferase 16, NatA auxiliary subunit)
- PPP4R3A (protein phosphatase 4 regulatory subunit 3A)
- MPHOSPH9 (M-phase phosphoprotein 9)
- AC092881
- ATR (ATR checkpoint kinase)
- PIKFYVE (phosphoinositide kinase, FYVE-type zinc finger containing)
- RLF (RLF zinc finger)
- MTF2 (metal response element binding transcription factor 2)
- RIF1 (replication timing regulatory factor 1)
- HAUS3 (HAUS augmin like complex subunit 3)
- MIER1 (MIER1 transcriptional regulator)
- ZNF644 (zinc finger protein 644)
- SMCHD1 (structural maintenance of chromosomes flexible hinge domain containing 1)
- RBM26 (RNA binding motif protein 26)
- CEP152 (centrosomal protein 152)
- TRIM33 (tripartite motif containing 33)
- TPP2 (tripeptidyl peptidase 2)
- CEP295 (centrosomal protein 295)
- PHF3 (PHD finger protein 3)
- ATAD5 (ATPase family AAA domain containing 5)
- CEP135 (centrosomal protein 135)
- RBM39 (RNA binding motif protein 39)
- NPAT (nuclear protein, coactivator of histone transcription)
- SREK1 (splicing regulatory glutamic acid and lysine rich protein 1)
- RANBP2 (RAN binding protein 2)
- BTAF1 (B-TFIID TATA-box binding protein associated factor 1)
- SP4 (Sp4 transcription factor)
- CASP8AP2 (caspase 8 associated protein 2)
- NIPBL (NIPBL cohesin loading factor)
- PCF11 (PCF11 cleavage and polyadenylation factor subunit)
- PARGP1 (PARG pseudogene 1)
- ESCO1 (establishment of sister chromatid cohesion N-acetyltransferase 1)
- ARID4B (AT-rich interaction domain 4B)
- ATAD2B (ATPase family AAA domain containing 2B)
- JMJD1C (jumonji domain containing 1C)
- ZGRF1 (zinc finger GRF-type containing 1)
- RBM15 (RNA binding motif protein 15)
- ROCK1 (Rho associated coiled-coil containing protein kinase 1)
- ZNF451 (zinc finger protein 451)
- CCNT2 (cyclin T2)
- EDRF1 (erythroid differentiation regulatory factor 1)
- CCDC18 (coiled-coil domain containing 18)
- PAXBP1 (PAX3 and PAX7 binding protein 1)
- ZNF292 (zinc finger protein 292)
- BCLAF1 (BCL2 associated transcription factor 1)
- BIRC6 (baculoviral IAP repeat containing 6)
- SMC5 (structural maintenance of chromosomes 5)
- ZBTB11 (zinc finger and BTB domain containing 11)
- FANCM (FA complementation group M)
- NUFIP2 (nuclear FMR1 interacting protein 2)
- MCM9 (minichromosome maintenance 9 homologous recombination repair factor)
- RICTOR (RPTOR independent companion of MTOR complex 2)
- CTDSPL2 (CTD small phosphatase like 2)
- SCAF11 (SR-related CTD associated factor 11)
- SETX (senataxin)
- KDM5A (lysine demethylase 5A)
- STAG2 (STAG2 cohesin complex component)
- USP37 (ubiquitin specific peptidase 37)
- CEP350 (centrosomal protein 350)
- MYSM1 (Myb like, SWIRM and MPN domains 1)
- ZFC3H1 (zinc finger C3H1-type containing)
- WAPL (WAPL cohesin release factor)
- SHPRH (SNF2 histone linker PHD RING helicase)
- LTN1 (listerin E3 ubiquitin protein ligase 1)
- CHD1 (chromodomain helicase DNA binding protein 1)
